Organism: Mus musculus
Source: MSigDB 2026.2.Mm, Mammalian Phenotype Ontology

Members (18):
- Als2 (alsin Rho guanine nucleotide exchange factor)
- Bhlhe22 (basic helix-loop-helix family, member e22)
- L1cam (L1 cell adhesion molecule)
- Dcc (DCC netrin 1 receptor)
- Hspd1 (heat shock protein 1 (chaperonin))
- Unc5c (unc-5 netrin receptor C)
- Chn1 (chimerin 1)
- Gt(ROSA)26Sor (gene trap ROSA 26, Philippe Soriano)
- Spg11 (SPG11, spatacsin vesicle trafficking associated)
- Ntn1 (netrin 1)
- Hgs (HGF-regulated tyrosine kinase substrate)
- Epha4 (Eph receptor A4)
- Efnb3 (ephrin B3)
- Atl1 (atlastin GTPase 1)
- Ap5z1 (adaptor-related protein complex 5, zeta 1 subunit)
- Celsr3 (cadherin, EGF LAG seven-pass G-type receptor 3)
- Nmnat2 (nicotinamide nucleotide adenylyltransferase 2)
- Sod1 (superoxide dismutase 1, soluble)

Gene set: MP_ABNORMAL_CORTICOSPINAL_TRACT_MORPHOLOGY
any structural anomaly of the corticospinal fibers that arise from the pyramidal cells within the cerebral cortex layer V of the precentral motor area, the premotor area and the postcentral gyrus, then descend into and through the medulla to form the lateral corticospinal tract and the anterior corticospinal tract
Exact source: MP:0002878
